Organism: Mus musculus
Source: miEAA, miRTarBase mature

microRNAs (21):
- mmu-miR-3082-5p
- mmu-miR-804
- mmu-miR-876-5p
- mmu-miR-3089-5p
- mmu-miR-431-5p
- mmu-miR-669e-5p
- mmu-miR-10b-5p
- mmu-miR-10a-5p
- mmu-miR-1199-5p
- mmu-miR-709
- mmu-miR-5135
- mmu-miR-763
- mmu-miR-339-5p
- mmu-miR-298-5p
- mmu-miR-24-3p
- mmu-miR-759
- mmu-miR-1195
- mmu-miR-665-3p
- mmu-miR-694
- mmu-miR-706
- mmu-miR-546

microRNA set: Bpnt1
